Organism: Candida tropicalis MYA-3404
Source: Gene Ontology annotations
Aspect: molecular function
Evidence codes: IEA electronic annotation

Genes annotated directly (2):
- FRP1 (Frp1p): enables, IEA
- FRP2 (Frp2p): enables, IEA

GO term: heme transmembrane transporter activity
Enables the transfer of heme from one side of a membrane to the other.
Identifier: GO:0015232
Synonyms: haem transporter activity
Parent terms: is a transmembrane transporter activity
